# Monoatomic Cation Homeostasis (GO:0055080)

Organism: Homo sapiens
Source: Enrichr library GO Biological Process 2026
Set type: genes annotated to a Gene Ontology biological process
Resource: http://www.geneontology.org/

Genes (78):
- ITPR3 (inositol 1,4,5-trisphosphate receptor type 3)
- SLC39A10 (solute carrier family 39 member 10)
- CNNM4 (cyclin and CBS domain divalent metal cation transport mediator 4)
- WFS1 (wolframin ER transmembrane glycoprotein)
- TRPM7 (transient receptor potential cation channel subfamily M member 7)
- SLC9B2 (solute carrier family 9 member B2)
- ATP13A2 (ATPase cation transporting 13A2)
- COMMD1 (copper metabolism domain containing 1)
- CAV1 (caveolin 1)
- SLC39A12 (solute carrier family 39 member 12)
- CYP4A11 (cytochrome P450 family 4 subfamily A member 11)
- CUTC (cutC copper transporter)
- HMOX1 (heme oxygenase 1)
- ANK3 (ankyrin 3)
- SLC39A14 (solute carrier family 39 member 14)
- SCNN1A (sodium channel epithelial 1 subunit alpha)
- TF (transferrin)
- CYP4F2 (cytochrome P450 family 4 subfamily F member 2)
- CNNM1 (cyclin and CBS domain divalent metal cation transport mediator 1)
- PSEN2 (presenilin 2)
- WNK1 (WNK lysine deficient protein kinase 1)
- ALPL (alkaline phosphatase, biomineralization associated)
- CNNM3 (cyclin and CBS domain divalent metal cation transport mediator 3)
- SLC24A4 (solute carrier family 24 member 4)
- ASPH (aspartate beta-hydroxylase)
- CLDN16 (claudin 16)
- PICALM (phosphatidylinositol binding clathrin assembly protein)
- CIB3 (calcium and integrin binding family member 3)
- FAM20A (FAM20A golgi associated secretory pathway pseudokinase)
- CIB2 (calcium and integrin binding family member 2)
- SLC39A5 (solute carrier family 39 member 5)
- CNNM2 (cyclin and CBS domain divalent metal cation transport mediator 2)
- COX11 (cytochrome c oxidase copper chaperone COX11)
- SELENON (selenoprotein N)
- TFR2 (transferrin receptor 2)
- SCN7A (sodium voltage-gated channel alpha subunit 7)
- SLC12A6 (solute carrier family 12 member 6)
- HJV (hemojuvelin BMP co-receptor)
- UNC80 (unc-80 subunit of NALCN channel complex)
- TFRC (transferrin receptor)
- JPH2 (junctophilin 2)
- CYBRD1 (cytochrome b reductase 1)
- MINPP1 (multiple inositol-polyphosphate phosphatase 1)
- CYP4F12 (cytochrome P450 family 4 subfamily F member 12)
- S100A14 (S100 calcium binding protein A14)
- BMP6 (bone morphogenetic protein 6)
- KCNA1 (potassium voltage-gated channel subfamily A member 1)
- MT3 (metallothionein 3)
- KCNH2 (potassium voltage-gated channel subfamily H member 2)
- HEPH (hephaestin)
- GRIN1 (glutamate ionotropic receptor NMDA type subunit 1)
- XIAP (X-linked inhibitor of apoptosis)
- SLC4A11 (solute carrier family 4 member 11)
- ABCC6 (ATP binding cassette subfamily C member 6)
- SLC8A1 (solute carrier family 8 member A1)
- ATP6V1B1 (ATPase H+ transporting V1 subunit B1)
- NEO1 (neogenin 1)
- SCNN1G (sodium channel epithelial 1 subunit gamma)
- TESMIN (testis expressed metallothionein like protein)
- CYP11B2 (cytochrome P450 family 11 subfamily B member 2)
- PSEN1 (presenilin 1)
- SLC11A2 (solute carrier family 11 member 2)
- TMTC2 (transmembrane O-mannosyltransferase targeting cadherins 2)
- TRPV5 (transient receptor potential cation channel subfamily V member 5)
- ZNHIT1 (zinc finger HIT-type containing 1)
- SNCA (synuclein alpha)
- SLC40A1 (solute carrier family 40 member 1)
- TRPV6 (transient receptor potential cation channel subfamily V member 6)
- HAMP (hepcidin antimicrobial peptide)
- TMPRSS6 (transmembrane serine protease 6)
- SLC39A6 (solute carrier family 39 member 6)
- CYP27B1 (cytochrome P450 family 27 subfamily B member 1)
- HFE (homeostatic iron regulator)
- SLC39A4 (solute carrier family 39 member 4)
- SCNN1B (sodium channel epithelial 1 subunit beta)
- SLC39A8 (solute carrier family 39 member 8)
- SLC12A4 (solute carrier family 12 member 4)
- SLC11A1 (solute carrier family 11 member 1)
